GO0060487 lung epithelial cell differentiation
Homo sapiens, miEAA, miRWalk GO mature

microRNAs (12):
hsa-miR-335-5p, hsa-miR-103a-3p, hsa-miR-16-5p, hsa-miR-31-5p, hsa-miR-373-3p, hsa-miR-484, hsa-let-7a-5p, hsa-miR-192-5p, hsa-miR-29c-3p, hsa-miR-215-5p, hsa-miR-562, hsa-miR-375-3p
